actin crosslink formation
Schizosaccharomyces pombe, Gene Ontology annotations

The process in which two or more actin filaments are connected together by proteins that act as crosslinks between the filaments. The crosslinked filaments may be on the same or differing axes.

Identifier: GO:0051764
Synonyms: actin crosslinking; formation of actin crosslink
Parent terms: is a actin filament organization
Aspect: biological process
Evidence codes: IDA direct assay

Genes annotated directly (2):
- stg1 (SM22/transgelin-like actin-modulating protein Stg1): involved in, IDA PMID:16256112
- ain1 (alpha-actinin): involved in, IDA PMID:27069798
